# GOBP_INNATE_IMMUNE_RESPONSE_ACTIVATING_CELL_SURFACE_RECEPTOR_SIGNALING_PATHWAY

Organism: Homo sapiens
Source: MSigDB 2026.2.Hs, GO biological process

innate immune response activating cell surface receptor signaling pathway

Members (100):
ACOD1 AP3B1 APPL1 APPL2 BPIFB1 CD14 CD36 CHUK CLEC6A CLEC7A COLEC10 COLEC11 CREBBP CYBA DAB2IP ECSIT EP300 F2RL1 FCN1 FCN2 FCN3 FFAR2 FYN HMGB1 IFI35
IKBKB IRAK1 IRAK2 IRAK4 IRF3 KIR2DS2 KLRC1 KLRC2 KLRC3 KLRC4 KLRD1 LBP LILRA2 LTF LY96 LYN MAP3K7 MASP1 MASP2 MBL2 MFHAS1 MIR140 MIR146A MIR149 MIR200B
MIR200C MIR20A MIR210 MIR708 MYD88 NFKBIA NINJ1 NMI NR1D1 NR1H3 OAS1 PAK1 PAK2 PAK3 PIK3AP1 PIK3R1 PJA2 PLCG2 PRKCE PTPN22 RAB11FIP2 RAB7B RELA RIPK2 S100A14
SCIMP SQSTM1 SRC SYK TAX1BP1 TBK1 TICAM1 TICAM2 TIRAP TLR1 TLR2 TLR4 TLR5 TLR6 TNFAIP3 TNIP2 TNIP3 TRAF3 TRAF6 TREM2 TRIL TRIM32 TYROBP WDFY1 ZNRF1

Exact source: GO:0002220
